Organism: Homo sapiens
Source: Enrichr library DSigDB
Set type: genes related to a drug: targets, kinase assay hits, perturbation signatures and literature links
Resource: http://tanlab.ucdenver.edu/DSigDB/DSigDBv1.0/

Genes (24):
- ADCY8 (adenylate cyclase 8)
- GLP1R (glucagon like peptide 1 receptor)
- BDNF-AS (BDNF antisense RNA)
- PDE4D (phosphodiesterase 4D)
- CFTR (CF transmembrane conductance regulator)
- PDE1B (phosphodiesterase 1B)
- IL6 (interleukin 6)
- PDE4B (phosphodiesterase 4B)
- PDE5A (phosphodiesterase 5A)
- EPHB2 (EPH receptor B2)
- DRD1 (dopamine receptor D1)
- ADRB2 (adrenoceptor beta 2)
- DRD2 (dopamine receptor D2)
- CCL11 (C-C motif chemokine ligand 11)
- TNF (tumor necrosis factor)
- CCL24 (C-C motif chemokine ligand 24)
- SLC25A20 (solute carrier family 25 member 20)
- CASP3 (caspase 3)
- DDR2 (discoidin domain receptor tyrosine kinase 2)
- IL10 (interleukin 10)
- ALDH7A1 (aldehyde dehydrogenase 7 family member A1)
- ACKR5 (atypical chemokine receptor 5)
- AURKB (aurora kinase B)
- PDE4A (phosphodiesterase 4A)

Gene set: rolipram BOSS
